large ribosomal subunit rRNA binding
Schizosaccharomyces pombe, Gene Ontology annotations

Binding to large ribosomal subunit RNA (LSU rRNA), a constituent of the large ribosomal subunit. In S. cerevisiae, this is the 25S rRNA.

Identifier: GO:0070180
Synonyms: 25S rRNA binding; LSU rRNA binding
Parent terms: is a rRNA binding
Aspect: molecular function
Evidence codes: IBA biological aspect of ancestor

Genes annotated directly: enables, IBA (9):
- erb1 (WD repeat/BOP1NT protein)
- mrpl19 (mitochondrial 54S ribosomal protein uL11m)
- mrpl38 (mitochondrial 54S ribosomal protein uL14m Mrpl38)
- ppp1 (pescadillo-family ribosome biogenesis protein)
- rpl1201 (60S ribosomal protein uL11)
- rpl1202 (60S ribosomal protein uL11)
- rpl2301 (60S ribosomal protein L23)
- rpl2302 (60S ribosomal protein L23)
- rpp0 (60S ribosomal protein uL10)
